microRNA set: HEBP2
Species: Homo sapiens
Database: miEAA, miRTarBase mature

microRNAs (39):
- hsa-miR-122-5p
- hsa-miR-1224-3p
- hsa-miR-124-3p
- hsa-miR-1260a
- hsa-miR-1285-3p
- hsa-miR-143-5p
- hsa-miR-15a-3p
- hsa-miR-1972
- hsa-miR-215-3p
- hsa-miR-3135b
- hsa-miR-3187-5p
- hsa-miR-3194-3p
- hsa-miR-3622b-5p
- hsa-miR-3652
- hsa-miR-383-5p
- hsa-miR-4314
- hsa-miR-4430
- hsa-miR-4486
- hsa-miR-4772-5p
- hsa-miR-500b-3p
- hsa-miR-504-3p
- hsa-miR-5189-3p
- hsa-miR-5189-5p
- hsa-miR-532-3p
- hsa-miR-543
- hsa-miR-5691
- hsa-miR-5693
- hsa-miR-5698
- hsa-miR-612
- hsa-miR-622
- hsa-miR-6499-3p
- hsa-miR-6773-3p
- hsa-miR-6805-3p
- hsa-miR-6819-3p
- hsa-miR-6860
- hsa-miR-6872-3p
- hsa-miR-6877-3p
- hsa-miR-6879-3p
- hsa-miR-6884-3p
